Organism: Sus scrofa
Source: Gene Ontology annotations
Aspect: molecular function
Evidence codes: IEA electronic annotation

Genes annotated directly: enables, IEA (6):
TRAF6, PINK1, RARA, CCDC88A, ANKRD2, ARRB2

GO term: protein kinase B binding
Binding to protein kinase B, an intracellular kinase that is important in regulating glucose metabolism.
Identifier: GO:0043422
Synonyms: Akt binding; PKB binding
Parent terms: is a protein kinase binding
